Disease: Autosomal recessive cerebellar ataxia-psychomotor delay syndrome
Species: Homo sapiens
Database: Orphanet rare diseases and associated genes
Description: A rare, hereditary, cerebellar ataxia disorder characterized by late-onset spinocerebellar ataxia, manifesting with slowly progressive gait disturbances, dysarthria, limb and truncal ataxia, and smooth-pursuit eye movement disturbance, associated with a history of psychomotor delay from childhood. Mild atrophy of the cerebellar vermis and hemispheres is observed on brain imaging.
Identifier: ORPHA:284271
Parent terms: is a Autosomal recessive syndromic cerebellar ataxia; is a Rare syndromic intellectual disability without multiple congenital anomalies/dysmorphic syndrome

Associated genes (1):
- SYT14 (synaptotagmin 14): disease-causing germline mutation(s), PMID:21835308
